Set: neuron neural crest derived
Species: Danio rerio
Database: FishEnrichr library Anatomy GeneRIF Predicted zscore
Set type: genes predicted for the term from their co-expression with genes already linked to it

Genes (43):
amotl2a, cd2ap, col4a6, dvl2, erbb2, etv4, fbn3, fgfr1a, foxd3, frem1b, gdf6a, gfpt1, gli1, gli2a, gli2b, gpc4, lama1, mmp15b, myh9a, myo1b, myo5b, net1, notch3, pax3a, pdgfra,
plxnb2a.1, ptch2, s1pr2, scrib, smarca4a, smo, sox2, sox9a, sox9b, tfap2a, tfap2c, tjp3, uhrf1, vangl2, wls, zbtb16a, zeb2a, znf503
